Gene set: Golgi to endosome transport
Species: Homo sapiens
Database: Harmonizome dataset GO Biological Process Annotations 2025
Description: The directed movement of substances from the Golgi to early sorting endosomes. Clathrin vesicles transport substances from the trans-Golgi to endosomes. (Gene Ontology, GO_0006895)
Link: http://amigo.geneontology.org/amigo/term/GO:0006895
Set type: biological process
Association: gene-biological process associations from curated gene annotations
Measurement: association by literature curation

Genes (16):
KIF16B AP4M1 SYS1 VPS13A WIPI1 RAB14 VPS13C AP1AR CORO7-PAM16 DOP1B AP2A1 SORT1 MON2 PTGES2 KLHL20 EPS15
